Dendritic cell, Skin, Subcutaneous cervical cancer model (C3)
Mus musculus, CellMarker 2.0

Cell Ontology: CL:0000451
Papers: Quantitative MRI cell tracking of immune cell recruitment to tumors and draining lymph nodes in response to anti-PD-1 and a DPX-based immunotherapy. Oncoimmunology 2020 (PMID 33299663)
Tissue: Skin
Condition: Subcutaneous cervical cancer model (C3)

Marker genes (1):
- 33D1: experiment (PMID 33299663)
